# positive regulation of phosphatidylinositol 3-kinase/protein kinase B signal transduction

Organism: Macaca mulatta
Source: Gene Ontology annotations
Aspect: biological process
Evidence codes: IBA biological aspect of ancestor; IEA electronic annotation; ISS sequence or structural similarity

Any process that activates or increases the frequency, rate or extent of phosphatidylinositol 3-kinase/protein kinase B signal transduction.

Genes annotated directly (6):
- AKR1C1 (aldo-keto reductase family 1, member C1 (dihydrodiol dehydrogenase 1; 20-alpha (3-alpha)-hydroxysteroid dehydrogenase)): involved in, ISS (happens during cellular response to prostaglandin D stimulus)
- IGF1R (insulin like growth factor 1 receptor): involved in, IEA; IBA
- IGF1 (insulin like growth factor 1): involved in, IEA; IBA
- NTRK3 (neurotrophic receptor tyrosine kinase 3): involved in, IEA; IBA
- TGFB2 (transforming growth factor beta 2): involved in, ISS; IEA
- GAS6 (growth arrest specific 6): involved in, IBA; IEA; ISS

Genes annotated directly: involved in, IEA (102):
- PDGFRB (platelet derived growth factor receptor beta)
- UNC5B (unc-5 netrin receptor B)
- PLXNB1 (plexin B1)
- NTF3 (neurotrophin 3)
- RELN (reelin)
- PINK1 (PTEN induced kinase 1)
- HCLS1 (hematopoietic cell-specific Lyn substrate 1)
- LOC711440 (aldo-keto reductase family 1 member C3)
- PTPN6 (protein tyrosine phosphatase non-receptor type 6)
- GCNT2 (glucosaminyl (N-acetyl) transferase 2)
- AGT (angiotensinogen)
- A0A1D5QE29
- MFHAS1 (multifunctional ROCO family signaling regulator 1)
- FGR (FGR proto-oncogene, Src family tyrosine kinase)
- HAX1 (HCLS1 associated protein X-1)
- FSHR (follicle stimulating hormone receptor)
- PTPRJ (protein tyrosine phosphatase receptor type J)
- NOX4 (NADPH oxidase 4)
- CCDC88A (coiled-coil domain containing 88A)
- MAZ (MYC associated zinc finger protein)
- CCL19 (C-C motif chemokine ligand 19)
- IL18 (interleukin 18)
- INS (insulin)
- THPO (thrombopoietin)
- RET (ret proto-oncogene)
- RAMP3 (receptor activity modifying protein 3)
- HGF (hepatocyte growth factor)
- TSPYL5 (TSPY like 5)
- EPHA8 (EPH receptor A8)
- SEMA3E (semaphorin 3E)
- ADRA2C (adrenoceptor alpha 2C)
- PTPN11 (protein tyrosine phosphatase non-receptor type 11)
- WNT16 (Wnt family member 16)
- FGFR3 (fibroblast growth factor receptor 3)
- TGFBR1 (transforming growth factor beta receptor 1)
- SELP (selectin P)
- GFRAL (GDNF family receptor alpha like)
- AMBRA1 (autophagy and beclin 1 regulator 1)
- IRS2 (insulin receptor substrate 2)
- HBEGF (heparin binding EGF like growth factor)
- MST1R (macrophage stimulating 1 receptor)
- FAM110C (family with sequence similarity 110 member C)
- CCR7 (C-C motif chemokine receptor 7)
- CASS4 (Cas scaffold protein family member 4)
- RTN4 (reticulon 4)
- CD19 (CD19 molecule)
- PDGFRA (platelet derived growth factor receptor alpha)
- PIK3CA (phosphatidylinositol-4,5-bisphosphate 3-kinase catalytic subunit alpha)
- BAG4 (BAG cochaperone 4)
- PIK3AP1 (phosphoinositide-3-kinase adaptor protein 1)
- NEDD4 (NEDD4 E3 ubiquitin protein ligase)
- CALCR (calcitonin receptor)
- GATA3 (GATA binding protein 3)
- ADRA2A (adrenoceptor alpha 2A)
- C1QBP (complement C1q binding protein)
- PARK7 (Parkinsonism associated deglycase)
- EXTL3 (exostosin like glycosyltransferase 3)
- TREM2 (triggering receptor expressed on myeloid cells 2)
- JAK2 (Janus kinase 2)
- ITGB1 (integrin subunit beta 1)
- SRC (SRC proto-oncogene, non-receptor tyrosine kinase)
- ADRA2B (adrenoceptor alpha 2B)
- IL1B (interleukin 1 beta)
- KDR (kinase insert domain receptor)
- MYDGF (myeloid derived growth factor)
- ANGPT1 (angiopoietin 1)
- GDF15 (growth differentiation factor 15)
- ENG (endoglin)
- MYOC (myocilin)
- THBS1 (thrombospondin 1)
- IL26 (interleukin 26)
- PDPK1 (3-phosphoinositide dependent protein kinase 1)
- AKT1 (AKT serine/threonine kinase 1)
- MTDH (metadherin)
- LTK (leukocyte receptor tyrosine kinase)
- SPRY2 (sprouty RTK signaling antagonist 2)
- PRKD1 (protein kinase D1)
- CSF1R (colony stimulating factor 1 receptor)
- SIRT1 (sirtuin 1)
- SEMA4D (semaphorin 4D)
- HPSE (heparanase)
- FGFR1 (fibroblast growth factor receptor 1)
- CCL5 (C-C motif chemokine ligand 5)
- ARRB2 (arrestin beta 2)
- CCL21 (C-C motif chemokine ligand 21)
- EGF (epidermal growth factor)
- EGFR (epidermal growth factor receptor)
- PIK3CG (phosphatidylinositol-4,5-bisphosphate 3-kinase catalytic subunit gamma)
- PROS1 (protein S)
- CX3CL1 (C-X3-C motif chemokine ligand 1)
- OSM (oncostatin M)
- PECAM1 (platelet and endothelial cell adhesion molecule 1)
- STOX1 (storkhead box 1)
- IL1R1 (interleukin 1 receptor type 1)
- TGFB1 (transforming growth factor beta 1)
- ADTRP (androgen dependent TFPI regulating protein)
- DAG1 (dystroglycan 1)
- CSF3 (colony stimulating factor 3)
- FLT1 (fms related receptor tyrosine kinase 1)
- FERMT2 (FERM domain containing kindlin 2)
- FN1 (fibronectin 1)
- CBL (Cbl proto-oncogene)

Genes annotated directly: involved in, IBA (14):
- AXL (AXL receptor tyrosine kinase)
- DDR1 (discoidin domain receptor tyrosine kinase 1)
- DDR2 (discoidin domain receptor tyrosine kinase 2)
- NTRK1 (neurotrophic receptor tyrosine kinase 1)
- NTRK2 (neurotrophic receptor tyrosine kinase 2)
- PDGFC (platelet derived growth factor C)
- PDGFD (platelet derived growth factor D)
- PIK3R5 (phosphoinositide-3-kinase regulatory subunit 5)
- PRR5 (proline rich 5)
- PRR5L (proline rich 5 like)
- RYK (receptor like tyrosine kinase)
- VAV1 (vav guanine nucleotide exchange factor 1)
- VAV2 (vav guanine nucleotide exchange factor 2)
- VAV3 (vav guanine nucleotide exchange factor 3)

Genes annotated directly: involved in, IBA; IEA (7):
- RICTOR (RPTOR independent companion of MTOR complex 2)
- INSR (insulin receptor)
- TEK (TEK receptor tyrosine kinase)
- PDGFA (platelet derived growth factor subunit A)
- HCST (hematopoietic cell signal transducer)
- IGF2 (insulin like growth factor 2)
- PDGFB (platelet derived growth factor subunit B)

Genes annotated directly: involved in, IEA; ISS (7):
NKX3-1, GPER1, LEP, F2R, TYRO3, F2RL1, CHI3L1

Identifier: GO:0051897
Synonyms: positive regulation of phosphatidylinositol 3-kinase signaling/protein kinase B signal transduction; positive regulation of PI3K-PKB/Akt pathway; positive regulation of PI3K/Akt signal transduction; positive regulation of PI3K/PKB signal transduction
Parent terms: is a regulation of phosphatidylinositol 3-kinase/protein kinase B signal transduction; is a positive regulation of intracellular signal transduction
Regulates: positively regulates phosphatidylinositol 3-kinase/protein kinase B signal transduction
